Organism: Mus musculus
Source: miEAA, miRTarBase mature

microRNAs (2):
- mmu-miR-340-5p
- mmu-miR-15a-5p

microRNA set: Cdca4
